# morphogenesis of a branching structure

Organism: Homo sapiens
Source: miEAA, miRPathDB GO Biological process mature

microRNAs (46):
- hsa-miR-125a-5p
- hsa-miR-148a-3p
- hsa-miR-152-3p
- hsa-miR-29b-3p
- hsa-miR-96-5p
- hsa-miR-22-3p
- hsa-miR-200c-3p
- hsa-miR-34b-5p
- hsa-miR-138-5p
- hsa-miR-376c-3p
- hsa-miR-125b-5p
- hsa-miR-21-5p
- hsa-miR-30c-5p
- hsa-miR-27a-3p
- hsa-miR-30b-5p
- hsa-miR-148b-3p
- hsa-miR-203a-3p
- hsa-miR-31-5p
- hsa-miR-33b-5p
- hsa-miR-141-3p
- hsa-miR-34a-3p
- hsa-miR-744-5p
- hsa-miR-429
- hsa-miR-34a-5p
- hsa-miR-574-3p
- hsa-miR-29a-3p
- hsa-miR-487b-3p
- hsa-miR-200b-3p
- hsa-miR-199a-5p
- hsa-miR-29c-3p
- hsa-miR-198
- hsa-miR-448
- hsa-miR-133b
- hsa-miR-101-3p
- hsa-miR-205-5p
- hsa-miR-378a-3p
- hsa-miR-200a-3p
- hsa-miR-127-3p
- hsa-miR-130a-3p
- hsa-miR-196b-5p
- hsa-miR-206
- hsa-miR-451a
- hsa-miR-126-3p
- hsa-miR-9-5p
- hsa-miR-199a-3p
- hsa-miR-145-5p
